# cardiac septum development (GO:0003279)

Organism: Mus musculus
Source: miEAA, GO Annotations indirect mature

microRNAs (46):
mmu-miR-122-5p, mmu-miR-543-3p, mmu-miR-223-3p, mmu-miR-466a-3p, mmu-miR-329-3p, mmu-miR-1195, mmu-miR-27b-3p, mmu-miR-297b-3p, mmu-miR-335-3p, mmu-miR-703, mmu-miR-15a-5p, mmu-miR-668-3p, mmu-let-7b-5p, mmu-miR-674-5p, mmu-miR-362-3p, mmu-miR-466d-3p, mmu-miR-3089-5p, mmu-miR-410-3p, mmu-miR-466i-3p, mmu-miR-344e-3p, mmu-miR-5135, mmu-miR-669m-3p, mmu-miR-467f, mmu-miR-709, mmu-miR-1a-3p,
mmu-miR-340-5p, mmu-miR-466n-3p, mmu-miR-425-5p, mmu-miR-7b-5p, mmu-miR-200a-3p, mmu-miR-30e-5p, mmu-miR-466f-3p, mmu-miR-466e-3p, mmu-miR-467g, mmu-miR-218-5p, mmu-miR-141-3p, mmu-miR-23b-3p, mmu-miR-26a-5p, mmu-miR-1199-5p, mmu-miR-301b-3p, mmu-miR-3473d, mmu-miR-298-5p, mmu-miR-24-3p, mmu-miR-324-3p, mmu-miR-146b-5p, mmu-miR-344d-3p
